# decubitus ulcer

Organism: Homo sapiens
Source: Alliance of Genome Resources disease annotations
Evidence codes: IEA electronic annotation; IEP expression pattern

A chronic ulcer of skin where the ulcer is an ulceration of tissue deprived of adequate blood supply by prolonged pressure.

Associated genes (5):
- FGF2 (fibroblast growth factor 2): marker via orthology, IEA based on Fgf2 (Rno)
- HIF1A (hypoxia inducible factor 1 subunit alpha): marker via orthology, IEA based on Hif1a (Rno)
- IL10 (interleukin 10): marker via orthology, IEA based on Il10 (Rno)
- KDR (kinase insert domain receptor): marker, IEP PMID:12692851
- VEGFA (vascular endothelial growth factor A): marker, IEP PMID:12692851 | marker via orthology, IEA based on Vegfa (Rno)

Identifier: DOID:8717
Synonyms: Bedsore; bed sore; Bedsores; bed sores; decubitus (pressure) ulcer; decubitus ulcer any site
Parent terms: is a chronic ulcer of skin
